# MATR3 (matrin 3)

Organism: Homo sapiens
Source: RegNetwork

Targets (4):
GFI1B, HNRNPK, PCBP1, TTF2
